Organism: Bos taurus
Source: Gene Ontology annotations
Aspect: molecular function
Evidence codes: IEA electronic annotation

Genes annotated directly (1):
- PHGDH: enables, IEA

GO term: (R)-2-hydroxyglutarate (NAD+) dehydrogenase activity
Catalysis of the reaction: (R)-2-hydroxyglutarate + NAD+ = 2-oxoglutarate + NADH + H+.
Identifier: GO:0120568
Parent terms: is a oxidoreductase activity, acting on the CH-OH group of donors, NAD or NADP as acceptor; is a (R)-2-hydroxyglutarate dehydrogenase activity
